# clear cell adenocarcinoma

Organism: Xenopus laevis
Source: Alliance of Genome Resources disease annotations
Evidence codes: IEA electronic annotation

An adenocarcinoma that derives from epithelial cells which have clear cytoplasm.

Associated genes (3):
- cbx7.L (chromobox 7 L homeolog): marker via orthology, IEA based on CBX7 (Hsa)
- cbx7.S (chromobox 7 S homeolog): marker via orthology, IEA based on CBX7 (Hsa)
- daxx.L (death-associated protein 6 L homeolog): marker via orthology, IEA based on DAXX (Hsa)

Identifier: DOID:4468
Synonyms: clear cell adenocarcinomas; malignant mesonephroma; mesonephric adenocarcinoma; mesonephroid clear cell carcinoma; water-clear cell adenocarcinoma; water-clear cell carcinoma
Parent terms: is a adenocarcinoma; is a Mesonephroma
